Organism: Homo sapiens
Source: Human Reference Atlas ASCT+B tables
Organ: allen brain
References: Bakken, Trygve E et al. 2021. “Comparative Cellular Analysis of Motor Cortex in Human, Marmoset and Mouse.” Nature 598 (7879): 111–19. https://doi.org/10.1038/s41586-021-03465-8.; https://doi.org/10.1038/s41586-021-03465-8

Gene markers (2):
- LOC105379064 (uncharacterized LOC105379064)
- SYT9 (synaptotagmin 9)

Cell type: Inh L1-2 VIP WNT4, allen brain
Located in: Primary motor cortex
